# chimeric

Organism: Homo sapiens
Source: Harmonizome dataset Phosphosite Textmining Biological Term Annotations
Set type: biological term
Association: protein-biological term associations by occurrence of biological term in abstracts of publications describing phosphosite on protein
Measurement: association by text-mining

Genes (87):
ABL1, AHR, AKT1, APC, AQP5, AXL, BANP, CA9, CACNA1B, CASQ1, CD28, CD6, CD79A, CDK7, CEBPA, CHRNB1, CNGA1, CORO1A, CREB1, CSF1R, CSNK2B, CTTN, CYP1A1, CYP2E1, DOK1,
EEF1D, EGFR, ERBB2, EWSR1, FGFR1, FLT1, FOS, FOXO1, FOXO3, FOXO6, FXYD1, GAB2, GLRA3, IFNAR1, IL2RB, IL6ST, ITGB3, JAK2, JUN, KDR, LCK, LGALS3, LIFR, LRP6, MAFA,
MAP2K1, MAPK1, MAPK3, MET, MUC1, NFATC2, NOS3, NPHS1, NR3C1, NTRK1, OPRD1, PDGFRB, PLCG1, PRKACA, PTK2, PXN, RET, RPS6KB1, SCNN1A, SGK3, SHC1, SIRPA, SLC12A1, SLC12A2, SLC1A2,
SLC25A4, SP3, STAT1, STAT3, STK38, SYK, TEAD4, TEK, TIE1, TP53, TRHR, TRPC3
